Gene signatures from one study
Organism: Homo sapiens
Source: MSigDB 2026.2.Hs, vaccine response
Publication: Ovsyannikova IG et al., PMID 27441275

To assess gene signatures related to humoral response among healthy older subjects following seasonal influenza vaccination, we studied 94 healthy adults (50-74 years old) who received one documented dose of licensed trivalent influenza vaccine containing the A/California/7/2009 (H1N1)-like virus strain. Influenza-specific antibody (HAI) titer in serum samples and next-generation sequencing on PBMCs were performed using blood samples collected prior to (Day 0) and at two timepoints after (Days 3 and 28) vaccination. We identified a number of uncharacterized genes (ZNF300, NUP1333, KLK1 and others) and confirmed previous studies demonstrating specific genes/genesets that are important mediators of host immune responses and that displayed associations with antibody response to influenza A/H1N1 vaccine. These included interferon-regulatory transcription factors (IRF1/IRF2/IRF6/IRF7/IRF9), chemokine/chemokine receptors (CCR5/CCR9/CCL5), cytokine/cytokine receptors (IFNG/IL10RA/TNFRSF1A), protein kinases (MAP2K4/MAPK3), growth factor receptor (TGFBR1). The identification of gene signatures associated with antibody response represents an early stage in the science for which further research is needed. Such research may assist in the design of better vaccines to facilitate improved defenses against new influenza virus strains, as well as better understanding the genetic drivers of immune responses.

OVSYANNIKOVA_PBMC_FLUARIX_AGE_55_64YO_RESPONDERS_VS_NONRESPONDERS_0DY_DN
Genes down-regulated in peripheral blood mononuclear cell responders vs nonresponders in adults (55-64) after exposure to Fluarix , time point 0D. Comment: Gene expression related to HAI response Source: Suppl Table 1.
17 genes: DUSP18, ZFAND6, RDX, GET3, TMED5, MIA2-AS1, FBXL18, SLC66A3, ISL2, AP3S1, TNNT1, SPIRE1, INIP, SFXN3, SHISA4, PCBD1, HPRT1

OVSYANNIKOVA_PBMC_FLUARIX_AGE_55_64YO_RESPONDERS_VS_NONRESPONDERS_0DY_UP
Genes up-regulated in peripheral blood mononuclear cell responders vs nonresponders in adults (55-64) after exposure to Fluarix , time point 0D. Comment: Gene expression related to HAI response Source: Suppl Table 1.
31 genes: LRWD1, CACTIN, GTF2H4, SNX22, ZNF608, MRPL38, DVL1, METTL26, ATP13A4, AHRR, TTC27, ZIK1, PKIG, FAM177B, LIG1, CD22, CCDC106, ARHGEF10, FAM24B, CEP295, MTA1, ZNF880, NEK8, ZNF502, MLST8, VPREB3, ACSF3, CENPV, FAM30A, GADD45GIP1, KRI1

OVSYANNIKOVA_PBMC_FLUARIX_AGE_55_64YO_RESPONDERS_VS_NONRESPONDERS_28DY_DN
Genes down-regulated in peripheral blood mononuclear cell responders vs nonresponders in adults (55-64) after exposure to Fluarix , time point 28D. Comment: Gene expression related to HAI response Source: Suppl Table 1.
7 genes: AP1M2, LIAT1, NCKIPSD, PEF1, QTGAL, SLC38A12, SLC38A9

OVSYANNIKOVA_PBMC_FLUARIX_AGE_55_64YO_RESPONDERS_VS_NONRESPONDERS_28DY_UP
Genes up-regulated in peripheral blood mononuclear cell responders vs nonresponders in adults (55-64) after exposure to Fluarix , time point 28D. Comment: Gene expression related to HAI response Source: Suppl Table 1.
9 genes: ATP13A4, PHF2, GRPEL2, ARHGEF10, MIR155HG, CUL1, SCRIB, MBTPS1, KAT2B
